# leukemiaderived

Organism: Homo sapiens
Source: Harmonizome dataset GeneRIF Biological Term Annotations
Set type: biological term
Association: gene-biological term associations from literature-supported statements describing functions of genes
Measurement: association by literature curation

Genes (8):
- BCL2 (BCL2 apoptosis regulator)
- CDKN2B (cyclin dependent kinase inhibitor 2B)
- EIF2AK2 (eukaryotic translation initiation factor 2 alpha kinase 2)
- FOXO3 (forkhead box O3)
- KDM2B (lysine demethylase 2B)
- NFKB1 (nuclear factor kappa B subunit 1)
- PPP2R5A (protein phosphatase 2 regulatory subunit B'alpha)
- WNT4 (Wnt family member 4)
